vocalization behavior (GO:0071625)
Mus musculus, miEAA, GO Annotations indirect mature

microRNAs (35):
mmu-let-7b-5p, mmu-miR-1192, mmu-miR-124-3p, mmu-miR-1264-3p, mmu-miR-129-5p, mmu-miR-136-5p, mmu-miR-149-5p, mmu-miR-15a-5p, mmu-miR-190a-5p, mmu-miR-19b-3p, mmu-miR-208a-3p, mmu-miR-208b-3p, mmu-miR-24-3p, mmu-miR-297a-5p, mmu-miR-297b-5p, mmu-miR-297c-5p, mmu-miR-327, mmu-miR-340-5p, mmu-miR-34b-5p, mmu-miR-3963, mmu-miR-451a, mmu-miR-466b-3p, mmu-miR-466c-3p, mmu-miR-466p-3p, mmu-miR-495-3p,
mmu-miR-499-5p, mmu-miR-5098, mmu-miR-5101, mmu-miR-539-5p, mmu-miR-592-5p, mmu-miR-669n, mmu-miR-687, mmu-miR-706, mmu-miR-758-3p, mmu-miR-9-5p
